# negative regulation of canonical Wnt signaling pathway

Organism: Caenorhabditis elegans
Source: Gene Ontology annotations
Aspect: biological process
Evidence codes: IBA biological aspect of ancestor; IEA electronic annotation; IGI genetic interaction; IMP mutant phenotype

Any process that decreases the rate, frequency, or extent of the Wnt signaling pathway through beta-catenin, the series of molecular signals initiated by binding of a Wnt protein to a frizzled family receptor on the surface of the target cell, followed by propagation of the signal via beta-catenin, and ending with a change in transcription of target genes.

Genes annotated directly (7):
- pry-1 (Axin-like protein pry-1): involved in, IEA; IBA
- gsk-3 (Glycogen synthase kinase-3): involved in, IMP PMID:16930586; IBA
- nphp-4 (uncharacterized protein): involved in, IEA; IBA
- apr-1 (Adenomatous polyposis coli protein;Adenomatous polyposis coli protein-related protein 1): involved in, IGI with frk-1 (occurs in endodermal part of digestive tract; happens during embryo development; happens during endodermal digestive tract morphogenesis) PMID:20805471; IMP (happens during embryo development; occurs in hypodermis; has input hmp-2; happens during endodermal digestive tract morphogenesis) PMID:20805471; IBA
- unc-4 (Homeobox protein unc-4): involved in, IMP PMID:22619391; IMP (occurs in DA neuron) PMID:34388088
- frk-1 (Fer-related kinase 1): involved in, IGI with apr-1 (occurs in endodermal part of digestive tract; happens during embryo development; happens during endodermal digestive tract morphogenesis) PMID:20805471; IMP (happens during embryo development; occurs in hypodermis; has input hmp-2) PMID:20805471
- unc-37 (Transcription factor unc-37): involved in, IMP (occurs in DA neuron) PMID:34388088; IBA

Genes annotated directly: involved in, IBA (7):
otub-4, gskl-1, cst-1, frm-10, C44H4.6, cst-2, kin-19

Identifier: GO:0090090
Synonyms: negative regulation of canonical Wnt receptor signaling pathway; negative regulation of canonical Wnt receptor signalling pathway; negative regulation of canonical Wnt-activated signaling pathway; negative regulation of Wnt receptor signaling pathway through beta-catenin
Parent terms: is a negative regulation of Wnt signaling pathway; is a regulation of canonical Wnt signaling pathway
Regulates: negatively regulates canonical Wnt signaling pathway
